Organism: Candida albicans SC5314
Source: Candida Genome Database phenotype annotations

Genes whose perturbation gives this phenotype (7):
- CDC10 (septin): null, homozygous diploid, classical genetics, abolition of septin ring PMID:12181342
- CDC55 (protein phosphatase 2A regulatory subunit): null, homozygous diploid, classical genetics PMID:31185286
- ECM33 (Ecm33p): null, homozygous diploid, classical genetics PMID:26870022
- GIN4 (protein kinase): repressible, heterozygous diploid, classical genetics, decreased formation of septin ring in germ tube PMID:14769857; repressible, heterozygous diploid, classical genetics, decreased formation of primary septum PMID:14769857; null, homozygous diploid, classical genetics, abnormal septin dynamics in germ tube PMID:14769857; 1 more
- RTS1 (protein phosphatase 2A regulatory subunit): null, homozygous diploid, classical genetics PMID:31185286
- SPA2 (Spa2p): null, homozygous diploid, classical genetics, septa are misplaced PMID:12940995
- VPS34 (phosphatidylinositol 3-kinase): null, homozygous diploid, classical genetics, septa form prematurely PMID:11223944

Phenotype: septum formation: abnormal
Formation of a septum between dividing cells.
